WAY-338129
Homo sapiens, Probes & Drugs

Targets (9):
- RAB9A (RAB9A, member RAS oncogene family): biochemical pActivity 6.05
- NFKB1 (nuclear factor kappa B subunit 1): biochemical pActivity 5.62
- NFKB2 (nuclear factor kappa B subunit 2): biochemical pActivity 5.62
- TP53 (tumor protein p53): biochemical pActivity 4.5
- FTL (ferritin light chain): biochemical pActivity 4.5
- RELA (RELA proto-oncogene, NF-kB subunit): biochemical pActivity 5.62
- SMN1 (survival of motor neuron 1, telomeric): biochemical pActivity 4.95; cellular pActivity 6.07
- NPC1 (NPC intracellular cholesterol transporter 1): biochemical pActivity 6.05
- PHKA2 (phosphorylase kinase regulatory subunit alpha 2): biochemical pActivity 4.85
